Organism: Homo sapiens
Source: Harmonizome dataset GO Biological Process Annotations
Set type: biological process
Association: gene-biological process associations from curated gene annotations
Measurement: association by literature curation

Genes (9):
ANXA1 BLM RAD54L RECQL RECQL4 SMARCA1 SMARCAL1 TP53 ZRANB3

Gene set: dna strand renaturation
The identification and annealing of complementary base pairs in single-strand DNA. (Gene Ontology, GO_0000733)
Link: http://amigo.geneontology.org/amigo/term/GO:0000733
